Organism: Caenorhabditis elegans
Source: WormBase phenotype annotations

Genes whose perturbation gives this phenotype (11):
- bus-17 (Hexosyltransferase): (allele) WBPaper00037686
- bus-8B (Alpha-1,3/1,6-mannosyltransferase ALG2): (allele) WBPaper00037686
- srf-10: (allele) WBPaper00037686
- srf-3 (UDP-galactose/UDP-N-acetylglucosamine transporter srf-3): (allele) WBPaper00037686
- tba-6 (Tubulin alpha chain): (allele) WBPaper00036195
- tbb-4 (Tubulin beta-4 chain): (allele) WBPaper00036195
- bus-12 (uncharacterized protein): (allele) WBPaper00037686
- bus-2 (Hexosyltransferase): (allele) WBPaper00037686
- pkd-2 (Polycystin-2): (allele) WBPaper00036195
- tba-9 (Tubulin alpha chain): (allele) WBPaper00036195
- bus-4 (N-acetylgalactosaminide beta-1,3-galactosyltransferase): (allele) WBPaper00037686

Further genes annotated to more specific terms (88):
cat-1, cod-13, cat-4, osm-6, egl-4, egl-14, F16B3.4, cod-7, unc-43, daf-2, pdf-1, rax-6, cod-5, asg-2, flp-20, madd-2, klp-11, osm-5, swm-1, flp-12, nphp-4, osm-1, ser-1, unc-103, nphp-1,
eat-4, tnt-2, plc-3, mup-2, cod-2, cod-11, F20C5.11, klp-6, asb-1, cod-6, egl-2, lov-1, lov-3, unc-18, egl-8, cod-10, cat-2, tax-6, tnt-3, che-3, cil-7, basl-1, rax-3, tnt-4, daf-19,
tps-2, cwp-5, mab-21, cod-12, flp-8, mec-10, egl-19, sax-2, lin-39, atp-2, unc-7, pdfr-1, unc-55, ccpp-1, flp-10, daf-10, fer-6, cod-15, kin-10, cod-1, cod-4, cod-3, lev-11, mec-4, scc-2,
rax-4, cod-14, xbx-1, cil-5, arl-3, egl-46, bas-1, kin-3, itr-1, osm-3, dgk-1, rax-5, kap-1

Phenotype: post hermaphrodite contact variant
Males exhibit variations in mating behavior after contacting its mate compared to control.
Identifier: WBPhenotype:0004006
Parent terms: is a male mating variant
Child terms with annotated genes: male turning defective (27); spicule insertion defective (22); sperm transfer defective (8); vulva location variant (30); male response to contact defective (26)
